Organism: Pseudomonas aeruginosa PAO1
Source: Gene Ontology annotations
Aspect: molecular function
Evidence codes: IBA biological aspect of ancestor; IEA electronic annotation

Genes annotated directly (1):
- hemE: enables, IEA; IBA

GO term: uroporphyrinogen decarboxylase activity
Catalysis of the reaction: uroporphyrinogen-III = coproporphyrinogen + 4 CO2.
Identifier: GO:0004853
Parent terms: is a carboxy-lyase activity
